# PMC2785475__F4

Organism: Homo sapiens
Source: Harmonizome dataset PFOCR Pathway Figure Associations 2024
Set type: pathway
Association: protein-pathway associations extracted from figures in published literature
Measurement: association by literature curation

Expression-Based Network Biology Identifies Alteration in Key Regulatory Pathways of Type 2 Diabetes and Associated Risk/Complications (Pathway Figure Optical Character Recognition, )

Genes (17):
- AKT1 (AKT serine/threonine kinase 1)
- ARAF (A-Raf proto-oncogene, serine/threonine kinase)
- BAD (BCL2 associated agonist of cell death)
- BCR (BCR activator of RhoGEF and GTPase)
- DVL2 (dishevelled segment polarity protein 2)
- EDN1 (endothelin 1)
- EGFR (epidermal growth factor receptor)
- ESR2 (estrogen receptor 2)
- FER (FER tyrosine kinase)
- FYN (FYN proto-oncogene, Src family tyrosine kinase)
- GRB2 (growth factor receptor bound protein 2)
- IL3 (interleukin 3)
- IL4 (interleukin 4)
- IRS1 (insulin receptor substrate 1)
- JAK3 (Janus kinase 3)
- PTPN1 (protein tyrosine phosphatase non-receptor type 1)
- SRC (SRC proto-oncogene, non-receptor tyrosine kinase)

Study: PMC2785475
Link: https://pfocr.wikipathways.org/figures/PMC2785475__F4.html
